Compound: Pregabalin
Species: Homo sapiens
Database: DSigDB
Evidence: PubChem bioassay activity

Targets (1):
- ESR1 (estrogen receptor 1): Potency 13.3332 uM
